Cell type: Monocyte, Undefined, Hepatocellular Carcinoma
Species: Homo sapiens
Database: CellMarker 2.0
Cell Ontology: CL:0000576
Papers: Analysis and Validation of Human Targets and Treatments Using a Hepatocellular Carcinoma-Immune Humanized Mouse Model. Hepatology (Baltimore, Md.) 2021 (PMID 33738839)
Tissue: Undefined
Condition: Hepatocellular Carcinoma

Marker genes (1):
- hCD14: experiment (PMID 33738839)
